Organism: Rattus norvegicus
Source: Rat Genome Database disease ontology annotations
Evidence codes: ISO sequence orthology

Genes annotated directly (1):
- Trmt10a (tRNA methyltransferase 10A): ISO from OMIM; ISO from ClinVar PMID:24204302

Disease: Microcephaly, Short Stature, and Impaired Glucose Metabolism 1
Identifier: DOID:9006685
Synonyms: MSSGM1; TRMT10A-RELATED CONDITION
Parent terms: is a Microcephaly, Short Stature, and Impaired Glucose Metabolism
